Compound: Benzo[f]quinoline
Species: Homo sapiens
Database: DSigDB
Evidence: PubChem bioassay activity

Targets (6):
- TNNC1 (troponin C1, slow skeletal and cardiac type)
- TNNT2 (troponin T2, cardiac type)
- AHR (aryl hydrocarbon receptor): AhR Potency (uM) 35.7211 uM
- TNNI3 (troponin I3, cardiac type)
- CHRM4 (cholinergic receptor muscarinic 4)
- AR (androgen receptor): AR Potency (uM) 42.9692 uM; AR Potency (uM) 54.4827 uM
